Disease: Anus, Imperforate
Species: Homo sapiens
Database: DisGeNET, all sources
UMLS: C0003466
Class: Congenital Abnormality

Score 0.3 or more (2):
EBF2, PCSK5

Score 0.1 to 0.3 (121):
CTNNB1, FOXF1, GLI3, DACT1, KIF7, ABL1, ARVCF, BRCA1, BRCA2, CD19, MS4A1, CD81, CDH1, CHRM3, COMT, COX7B, CR2, CTNND1, DPYS, ERCC4, FANCA, FANCC, FANCD2, FANCE, FANCB,
FANCF, FANCG, FKTN, FGFR2, GATA1, GP1BB, HCCS, MNX1, HOXD13, HSPA9, MEOX1, MID1, NBN, NFKB1, NFKB2, PITX2, PRKCD, RAD51, RAD51C, RREB1, SALL1, TBX1, TBX3, HIRA, TWIST1,
UFD1, KDM6A, WNT3, WNT7A, XRCC2, ZIC3, KMT2D, MKKS, USP9X, NAA10, CDC45, DCHS1, TNFSF12, LARGE1, LONP1, RECQL4, GDF3, SEC24C, SEMA3E, WASHC5, MED12, PQBP1, MAD2L2, POMT1, EMC1,
SPECC1L, GRIP1, TNFRSF13B, PIGN, TCTN3, INTU, CCDC22, UBE2T, ICOS, POMT2, NDUFB11, BCOR, MKS1, PPP2R3C, DYNC2I1, FANCL, RFWD3, FANCI, CHD7, HDAC8, FMN2, SALL4, WDR35, IFT80, FANCM,
FKRP, DYNC2H1, PALB2, FRAS1, FUZ, VANGL1, BRIP1, SLX4, PIGO, DYNC2I2, CCNQ, TNFRSF13C, TWIST2, B3GLCT, CEP120, UBR1, JMJD1C, RSPO2, FREM2, GDF6, EMC1-AS1

Score below 0.1, mostly text-mined (16):
- CAV1 (caveolin 1)
- EDNRB (endothelin receptor type B)
- GLI2 (GLI family zinc finger 2)
- FXYD1 (FXYD domain containing ion transport regulator 1)
- RYR1 (ryanodine receptor 1)
- RYR2 (ryanodine receptor 2)
- RYR3 (ryanodine receptor 3)
- SCN1B (sodium voltage-gated channel beta subunit 1)
- SOX2 (SRY-box transcription factor 2)
- TEF (TEF transcription factor, PAR bZIP family member)
- TP63 (tumor protein p63)
- IFT27 (intraflagellar transport 27)
- DKK1 (dickkopf Wnt signaling pathway inhibitor 1)
- KCNK4 (potassium two pore domain channel subfamily K member 4)
- KCNG4 (potassium voltage-gated channel modifier subfamily G member 4)
- KCNG3 (potassium voltage-gated channel modifier subfamily G member 3)
